Organism: Homo sapiens
Source: Enrichr library CellMarker 2024
Set type: marker genes of a cell type
Resource: http://bio-bigdata.hrbmu.edu.cn/CellMarker/

Genes (24):
C5AR1, CCR1, CCR3, CD24, CD244, CD52, CD53, CD9, CLC, CR1, CSF2RA, CXCR3, FCER2, FCGR1A, FUT4, IL3RA, IL5RA, IL6R, IL9R, LAIR1, PPP1R9B, PTGDR2, PTPRC, SIGLEC8

Gene set: Eosinophil Undefined Human
